CD4 deficiency
Homo sapiens, Enrichr library Rare Diseases GeneRIF ARCHS4 Predictions

Set type: genes associated with a disease
Resource: https://www.ncbi.nlm.nih.gov/gene/about-generif

Genes (200):
ADA2 ADAM8 ADCY7 ADGRE2 ADGRE5 ADORA2A AKNA AOAH APBB1IP APOBR APOL3 ARAP1 ARHGAP25 ARHGAP27 ARHGAP30 ARHGAP4 ARHGAP45 ARHGAP9 ARHGEF1 ARID5A ARRB2 B2M BCL3 BTG1 BTN3A1
BTN3A3 CASP4 CCDC88B CCR1 CCR5 CD247 CD3E CD4 CD48 CD53 CD6 CDC42SE1 CORO1A CSF2RB CSK CTSS CYTH1 CYTH4 CYTIP DEF6 DENND1C DENND2D DHX58 DOCK2 DOCK8
DOK2 DPEP2 EFHD2 EHD1 ELF4 ETS1 EVI2B FGD3 FGR FMNL1 FYB1 GBP2 GIMAP1-GIMAP5 GIMAP4 GIMAP5 GMIP GPR132 GPSM3 GRK2 HCK HCLS1 HELZ2 HLA-A HLA-B HLA-C
HLA-E IKZF1 IL10RA IL16 IL17RA IL2RG IL4R IL6R IL7R IRF1 IRF9 ISG20 ITGAL ITGAX ITK JAK3 KLF13 LAPTM5 LCP1 LCP2 LGALS9 LILRA6 LILRB1 LILRB2 LILRB3
LITAF LPXN LSP1 LYN MAN2B1 MOB3A MX2 MYO1F MYO1G MYO9B NBEAL2 NCF1 NCF1B NCF2 NCKAP1L NFKB1 NFKB2 NINJ1 NLRC5 NOD2 OAS2 OSCAR PARP10 PARP12 PARVG
PCED1B PIK3AP1 PIK3CD PIK3R5 PILRA PLCB2 PPM1M PPP1R18 PRKCD PRKCH PSD4 PSTPIP1 PTPN6 PTPRC RAC2 RASAL3 RASGRP2 RASSF5 RELB RHOG RIN3 RIPOR2 RNF149 RNF166 RNF19B
RPS6KA1 RUNX3 SAMSN1 SASH3 SBNO2 SELPLG SH3BP1 SIGLEC9 SIPA1 SLAMF1 SLC15A3 SMAP2 SOCS1 SP110 SPI1 SQOR STAT5A STAT6 STK10 STK4 STX11 SUN2 TAGAP TAP1 TBC1D10C
TCIRG1 TGFB1 THEMIS2 TLR2 TLR8 TMC6 TMC8 TNFAIP2 TNFAIP8 TNFRSF14 TNFRSF1B TNIP1 TRAC TRAF1 TRAF3IP3 TRIM22 TRIM25 TYMP VASP VAV1 VSIR WAS WIPF1 ZAP70 ZC3H12A
